# Macrophage, Stomach, Gastric Cancer

Organism: Homo sapiens
Source: CellMarker 2.0
Tissue: Stomach
Condition: Gastric Cancer

Marker genes (43):
- MARCO (macrophage receptor with collagenous structure): experiment (PMID 32291396, 34054812)
- SCG5 (secretogranin V): experiment (PMID 34054812)
- FN1 (fibronectin 1): experiment (PMID 34054812)
- CXCL5 (C-X-C motif chemokine ligand 5): experiment (PMID 34054812)
- RAI14 (retinoic acid induced 14): experiment (PMID 34054812)
- CD68 (CD68 molecule): experiment (PMID 31067475, 32060101, 34745098)
- COL8A2 (collagen type VIII alpha 2 chain): experiment (PMID 34054812)
- GM2A (ganglioside GM2 activator): experiment (PMID 34054812)
- GPC4 (glypican 4): experiment (PMID 34054812)
- SPP1 (secreted phosphoprotein 1): experiment (PMID 34745098)
- CHIT1 (chitinase 1): experiment (PMID 34054812)
- FCGR3A (Fc gamma receptor IIIa): experiment (PMID 32060101)
- C1QB (complement C1q B chain): experiment (PMID 34745098)
- PTGDS (prostaglandin D2 synthase): experiment (PMID 34054812)
- HLA-DRA (major histocompatibility complex, class II, DR alpha): experiment (PMID 34745098)
- DNASE2B (deoxyribonuclease 2 beta): experiment (PMID 34054812)
- MS4A4A (membrane spanning 4-domains A4A): experiment (PMID 34054812)
- CD163 (CD163 molecule): experiment (PMID 31067475, 32060101, 34054812)
- SGMS1 (sphingomyelin synthase 1): experiment (PMID 34054812)
- CHI3L1 (chitinase 3 like 1): experiment (PMID 34054812)
- ITGAX (integrin subunit alpha X): experiment (PMID 32291396)
- CD84 (CD84 molecule): experiment (PMID 34054812)
- EMP1 (epithelial membrane protein 1): experiment (PMID 34054812)
- CCL7 (C-C motif chemokine ligand 7): experiment (PMID 34054812)
- BCAT1 (branched chain amino acid transaminase 1): experiment (PMID 34054812)
- CYBB (cytochrome b-245 beta chain): experiment (PMID 34054812)
- SULT1C2 (sulfotransferase family 1C member 2): experiment (PMID 34054812)
- SIGLEC1 (sialic acid binding Ig like lectin 1): reported as CD169; experiment (PMID 32291396)
- COLEC12 (collectin subfamily member 12): experiment (PMID 34054812)
- MSR1 (macrophage scavenger receptor 1): experiment (PMID 34054812)
- APOE (apolipoprotein E): experiment (PMID 34054812)
- SCARB2 (scavenger receptor class B member 2): experiment (PMID 34054812)
- C1QA (complement C1q A chain): experiment (PMID 34745098)
- CD14 (CD14 molecule): experiment (PMID 31067475, 32060101, 34976204)
- CSF1R (colony stimulating factor 1 receptor): experiment (PMID 31067475, 34745098)
- ANOS1 (anosmin 1): reported as KAL1; experiment (PMID 34054812)
- CXCL8 (C-X-C motif chemokine ligand 8): reported as IL8; experiment (PMID 34745098)
- CTSK (cathepsin K): experiment (PMID 34054812)
- FDX1 (ferredoxin 1): experiment (PMID 34054812)
- PCOLCE2 (procollagen C-endopeptidase enhancer 2): experiment (PMID 34054812)
- CLEC5A (C-type lectin domain containing 5A): experiment (PMID 34054812)
- ATG7 (autophagy related 7): experiment (PMID 34054812)
- ME1 (malic enzyme 1): experiment (PMID 34054812)

Cell Ontology: CL:0000235
Papers: Single-Cell Genomic Characterization Reveals the Cellular Reprogramming of the Gastric Tumor Microenvironment. Clinical cancer research : an official journal of the American Association for 2020 (PMID 32060101) | Dissecting the Single-Cell Transcriptome Network Underlying Gastric Premalignant Lesions and Early Gastric Cancer. Cell reports 2019 (PMID 31067475) | Prognostic value of macrophage polarization markers in epithelial neoplasms and melanoma. A systematic review and meta-analysis. Modern pathology : an official journal of the United States and Canadian Academy 2020 (PMID 32291396) | Immune Landscape of Gastric Carcinoma Tumor Microenvironment Identifies a Peritoneal Relapse Relevant Immune Signature. Frontiers in immunology 2021 (PMID 34054812) | A Dynamic Transcriptome Map of Different Tissue Microenvironment Cells Identified During Gastric Cancer Development Using Single-Cell RNA Sequencing. Frontiers in immunology 2021 (PMID 34745098) | Single-cell RNA sequencing reveals a pro-invasive cancer-associated fibroblast subgroup associated with poor clinical outcomes in patients with gastric cancer. Theranostics 2022 (PMID 34976204)
